microRNA set: all-trans retinal 3,4-desaturase activity (GO:0061897)
Species: Homo sapiens
Database: miEAA, GO Annotations indirect mature

microRNAs (50):
hsa-miR-4749-3p hsa-miR-4781-3p hsa-miR-3187-3p hsa-miR-5193 hsa-miR-6506-5p hsa-miR-6128 hsa-miR-1304-3p hsa-miR-509-5p hsa-miR-548s hsa-miR-1299 hsa-miR-4771 hsa-miR-6078 hsa-miR-4418 hsa-miR-4732-3p hsa-miR-3158-5p hsa-miR-6887-3p hsa-miR-335-5p hsa-miR-6131 hsa-miR-6881-3p hsa-miR-6854-5p hsa-miR-6753-3p hsa-miR-7107-3p hsa-miR-1273h-3p hsa-miR-4716-5p hsa-miR-4527
hsa-miR-877-3p hsa-miR-5589-5p hsa-miR-376b-3p hsa-miR-588 hsa-miR-4731-5p hsa-miR-6503-5p hsa-miR-6807-5p hsa-miR-7705 hsa-miR-509-3-5p hsa-miR-4435 hsa-miR-874-5p hsa-miR-7151-3p hsa-miR-5089-5p hsa-miR-619-5p hsa-miR-6890-3p hsa-miR-6504-3p hsa-miR-4438 hsa-miR-4667-3p hsa-miR-376a-3p hsa-miR-129-5p hsa-miR-4701-5p hsa-miR-875-3p hsa-miR-4755-3p hsa-miR-3663-5p hsa-miR-3166
